# cytokine receptor binding (GO:0005126)

Organism: Drosophila melanogaster
Source: FlyEnrichr library GO Molecular Function 2018
Set type: genes annotated to a Gene Ontology molecular function

Genes (14):
egr, gbb, Pvf2, mav, Actbeta, myo, Pvf1, Socs36E, Pvf3, scw, dpp, Stat92E, daw, hop
